# mucinous cystadenocarcinoma

Organism: Homo sapiens
Source: Harmonizome dataset DISEASES Text-mining Gene-Disease Association Evidence Scores
Set type: disease
Association: gene-disease associations from automated text-mining of biomedical literature
Measurement: association by text-mining

A cystadenocarcinoma that derives_from epithelial cells originating in glandular tissue, with a capsulated structure and mucus-producing cells. (Human Disease Ontology, DOID_3603)

Genes (63):
CDCA7, ENDOU, FRRS1L, KRT7, CBARP, KRT20, COL4A5, RGCC, MCCC1, CTTN, FSCN3, OPCML, FSCN2, NTM, LMX1A, AFP, SLCO4A1, DLC1, FSCN1, MUC6, NRAS, POLK, NKX2-1, PSG9, PSG8,
KRAS, HRAS, MUC2, REG3A, CDX2, TYMP, CLDN3, ERBB2, GNRHR, TP53, PADI4, MN1, CPN1, IL1R1, CLDN4, MUC5B, EGFR, INHA, NRP1, FST, PGR, FSHR, AMACR, CD68, MUC1,
FTL, FTH1, SPP1, PRSS1, CSH1, MSLN, CD86, CSH2, KIT, SERPINE1, KITLG, KRT8, SOX2
